Gene list: KG1C CENTRAL NERVOUS SYSTEM
Species: Homo sapiens
Database: Enrichr library Cancer Cell Line Encyclopedia
Set type: genes highly expressed in a cancer cell line relative to other lines
Resource: https://portals.broadinstitute.org/ccle/home

Genes (92):
ABCA8, ADAMTSL1, ADGRL4, ARHGAP20, ARSK, BTBD8, C3AR1, C9orf50, CCL26, CDH10, CDH6, CDKL3, COL13A1, CORO2B, CST1, CST2, CST4, CUL4B, DDO, DNAI3, DRAXIN, DRD2, EDA2R, EFCAB13, ESM1,
FAM225A, FXYD7, GALNT17, GBP4, GFPT2, HGF, IDO1, IL13RA2, IL1B, IL33, ITGA8, KDR, KIAA1755, LINC01551, LOC100130705, LOC100506380, LOC100506457, LOC100506597, LOC100506684, LRRTM2, MEGF10, MIR497HG, MOSMO, MPP4, NALCN,
NDP, NLGN4Y, PALM2AKAP2, PCDHA3, PCDHB3, PCDHB9, PCDHGA9, PCDHGB7, PLA2G5, PLA2R1, PLXNA4, PRKCE, PTCHD4, RARB, RHOJ, RTN1, S1PR3, SERPIND1, SH3TC2, SIRPB1, SIRPD, SLC12A5, SLC14A1, SLC1A1, SLC22A4,
SLC25A51, SMAD5-AS1, SMOX, SNED1, STN1, SUFU, SYNDIG1, SYNPO, TCN2, TGM2, TIMP4, TLR4, TMEM130, TMEM132B, TNFSF18, ZIC1, ZNF425
